# ZNF678

Organism: Homo sapiens
Source: miEAA, NPInter mature

microRNAs (72):
- hsa-miR-1261
- hsa-miR-1271-3p
- hsa-miR-129-5p
- hsa-miR-130a-3p
- hsa-miR-130b-3p
- hsa-miR-132-3p
- hsa-miR-141-3p
- hsa-miR-145-3p
- hsa-miR-182-3p
- hsa-miR-190b-5p
- hsa-miR-192-3p
- hsa-miR-19a-3p
- hsa-miR-19b-1-5p
- hsa-miR-200a-5p
- hsa-miR-202-3p
- hsa-miR-20b-3p
- hsa-miR-212-5p
- hsa-miR-215-5p
- hsa-miR-218-1-3p
- hsa-miR-223-3p
- hsa-miR-26a-1-3p
- hsa-miR-26a-2-3p
- hsa-miR-27a-3p
- hsa-miR-27b-3p
- hsa-miR-301a-3p
- hsa-miR-301b-3p
- hsa-miR-302a-3p
- hsa-miR-302b-3p
- hsa-miR-302d-3p
- hsa-miR-302e
- hsa-miR-30b-3p
- hsa-miR-30d-3p
- hsa-miR-30e-3p
- hsa-miR-3118
- hsa-miR-3128
- hsa-miR-3184-3p
- hsa-miR-323a-3p
- hsa-miR-329-3p
- hsa-miR-330-3p
- hsa-miR-335-3p
- hsa-miR-340-5p
- hsa-miR-342-3p
- hsa-miR-361-3p
- hsa-miR-362-5p
- hsa-miR-3666
- hsa-miR-369-3p
- hsa-miR-372-3p
- hsa-miR-373-3p
- hsa-miR-379-3p
- hsa-miR-382-5p
- hsa-miR-410-3p
- hsa-miR-423-5p
- hsa-miR-4277
- hsa-miR-4295
- hsa-miR-431-5p
- hsa-miR-454-3p
- hsa-miR-519a-3p
- hsa-miR-519b-3p
- hsa-miR-519c-3p
- hsa-miR-520a-5p
- hsa-miR-520b-3p
- hsa-miR-520c-3p
- hsa-miR-520d-5p
- hsa-miR-520e-3p
- hsa-miR-542-3p
- hsa-miR-5590-3p
- hsa-miR-597-5p
- hsa-miR-613
- hsa-miR-665
- hsa-miR-668-3p
- hsa-miR-6835-3p
- hsa-miR-96-5p
